# cytoplasmic translation

Organism: Escherichia coli K-12
Source: Gene Ontology annotations
Aspect: biological process
Evidence codes: IBA biological aspect of ancestor; NAS non-traceable author statement

The chemical reactions and pathways resulting in the formation of a protein in the cytoplasm. This is a ribosome-mediated process in which the information in messenger RNA (mRNA) is used to specify the sequence of amino acids in the protein.

Genes annotated directly (55):
- rpsQ (30S ribosomal subunit protein S17): involved in, NAS PMID:4897206
- rplQ (50S ribosomal subunit protein L17): involved in, NAS PMID:10756104
- rpsH (30S ribosomal subunit protein S8): involved in, NAS PMID:4897206
- rpsO (30S ribosomal subunit protein S15): involved in, NAS PMID:4897206
- rplN (50S ribosomal subunit protein L14): involved in, NAS PMID:10756104
- rpmA (50S ribosomal subunit protein L27): involved in, NAS PMID:10756104
- rpsF (30S ribosomal subunit protein S6): involved in, NAS PMID:4897206
- rpsL (30S ribosomal subunit protein S12): involved in, NAS PMID:4897206
- rplY (50S ribosomal subunit protein L25): involved in, NAS PMID:10756104
- rplB (50S ribosomal subunit protein L2): involved in, NAS PMID:10756104; IBA
- rpmB (50S ribosomal subunit protein L28): involved in, NAS PMID:10756104
- rplR (50S ribosomal subunit protein L18): involved in, NAS PMID:10756104
- rpsR (30S ribosomal subunit protein S18): involved in, NAS PMID:4897206
- rpmI (50S ribosomal subunit protein L35): involved in, NAS PMID:10756104
- rpmH (50S ribosomal subunit protein L34): involved in, NAS PMID:10756104
- rplE (50S ribosomal subunit protein L5): involved in, NAS PMID:10756104
- rpsM (30S ribosomal subunit protein S13): involved in, NAS PMID:4897206
- rplA (50S ribosomal subunit protein L1): involved in, NAS PMID:10756104
- rplC (50S ribosomal subunit protein L3): involved in, NAS PMID:10756104
- rpmD (50S ribosomal subunit protein L30): involved in, NAS PMID:10756104
- rplW (50S ribosomal subunit protein L23): involved in, NAS PMID:10756104
- rpsI (30S ribosomal subunit protein S9): involved in, NAS PMID:4897206
- rplX (50S ribosomal subunit protein L24): involved in, NAS PMID:10756104
- rplO (50S ribosomal subunit protein L15): involved in, NAS PMID:10756104
- rpsJ (30S ribosomal subunit protein S10): involved in, NAS PMID:4897206
- rpsT (30S ribosomal subunit protein S20): involved in, NAS PMID:4897206
- rpmC (50S ribosomal subunit protein L29): involved in, NAS PMID:10756104
- rpmE (50S ribosomal subunit protein L31): involved in, NAS PMID:10756104
- rplK (50S ribosomal subunit protein L11): involved in, NAS PMID:10756104
- rpmG (50S ribosomal subunit protein L33): involved in, NAS PMID:10756104
- rpsC (30S ribosomal subunit protein S3): involved in, NAS PMID:4897206
- rpsK (30S ribosomal subunit protein S11): involved in, NAS PMID:4897206
- ykgM (50S ribosomal subunit protein L31B): involved in, NAS PMID:10756104
- rplT (50S ribosomal subunit protein L20): involved in, NAS PMID:10756104
- rpsS (30S ribosomal subunit protein S19): involved in, NAS PMID:4897206
- rplL (50S ribosomal subunit protein L12): involved in, NAS PMID:10756104
- rplS (50S ribosomal subunit protein L19): involved in, NAS PMID:10756104
- rpsA (30S ribosomal subunit protein S1): involved in, NAS PMID:4897206
- rplU (50S ribosomal subunit protein L21): involved in, NAS PMID:10756104
- rplJ (50S ribosomal subunit protein L10): involved in, NAS PMID:10756104
- rplF (50S ribosomal subunit protein L6): involved in, NAS PMID:10756104; IBA
- rplM (50S ribosomal subunit protein L13): involved in, NAS PMID:10756104
- rpmJ (50S ribosomal subunit protein L36): involved in, NAS PMID:10756104
- rpsG (30S ribosomal subunit protein S7): involved in, NAS PMID:4897206
- rplV (50S ribosomal subunit protein L22): involved in, NAS PMID:10756104
- rpsP (30S ribosomal subunit protein S16): involved in, NAS PMID:4897206
- rpsB (30S ribosomal subunit protein S2): involved in, NAS PMID:4897206
- rplD (50S ribosomal subunit protein L4): involved in, NAS PMID:10756104
- rpsE (30S ribosomal subunit protein S5): involved in, NAS PMID:4897206
- rplP (50S ribosomal subunit protein L16): involved in, NAS PMID:10756104
- rpsD (30S ribosomal subunit protein S4): involved in, NAS PMID:4897206
- rpmF (50S ribosomal subunit protein L32): involved in, NAS PMID:10756104
- rplI (50S ribosomal subunit protein L9): involved in, NAS PMID:10756104
- rpsU (30S ribosomal subunit protein S21): involved in, NAS PMID:4897206
- rpsN (30S ribosomal subunit protein S14): involved in, NAS PMID:4897206

Complexes and other annotated entities (2):
- 30S small ribosomal subunit: involved in, NAS PMID:4897206
- 50S large ribosomal subunit: involved in, NAS PMID:10756104

Further genes annotated to more specific terms (10):
- arfB (peptidyl-tRNA hydrolase, ribosome rescue factor)
- hflX (ribosome rescue factor HflX)
- frr (ribosome-recycling factor)
- yciH (putative translation factor)
- pth (peptidyl-tRNA hydrolase)
- smrB (ribosome rescue factor SmrB)
- EF-P
- arfA (alternative ribosome-rescue factor A)
- EfpL
- smpB (SsrA-binding protein)

Identifier: GO:0002181
Parent terms: is a translation
Child terms with annotated genes: cytoplasmic translational elongation (8); cytoplasmic translational initiation (1); cytoplasmic translational termination (1)
